GO term: Rho GDP-dissociation inhibitor activity
Species: Candidozyma auris
Database: Gene Ontology annotations
Description: Prevents the dissociation of GDP from the small GTPase Rho, thereby preventing GTP from binding.
Identifier: GO:0005094
Parent terms: is a GDP-dissociation inhibitor activity
Aspect: molecular function
Evidence codes: IEA electronic annotation

Genes annotated directly (2):
- CJI97_004528: enables, IEA
- CJI97_002635: enables, IEA
